# ZNF500 (zinc finger protein 500)

Organism: Homo sapiens
Source: ChEA3 tissue library, other lower GI
Content: genes co-expressed with the factor in samples of this tissue

Co-expressed genes (300):
TRAPPC5 TUBGCP2 ZNF556 HSPBP1 MRPL41 TCF25 NDUFV3 EIF3CL UBXN11 SFI1 BRICD5 MRNIP SYF2 NRDE2 BRD3 FBXL18 AP1M1 ABCF1 LTBR C12orf43 ERICH1 GADD45GIP1 PDAP1 ZDHHC24 COQ4
COX5B FAAP20 CIRSR METTL26 GATD1 CERS5 PI4KB TBCA DYNC1I2 BRD4 EMX2 MIF ZNHIT1 CCDC174 DDX51 CFDP1 NARF OTUB1 TMA7 NDUFA3 DDX27 ATP5ME HNRNPM CIAO3 P2RX5-TAX1BP3
NSUN5 PFDN1 METAP2 ORAI2 MAPK9 NMT1 UPF2 ID1 NSRP1 EIF2S2 TMA16 SELENOS RAB13 MTCO2P22 TMEM134 FAU ELOB FKBP2 KIF22 PET100 CDK11B ORC6 KNOP1 SELENOW PSMD14
NKAP ZRSR2 INO80B MESD H2AJ SMARCA4 GBP1P1 TRUB2 FRG1HP AC019109.1 GTF2F1 RAD9A GEMIN6 BLOC1S1 EIF4E2 POLR2J3 POLR1C PHACTR4 RPS15 SCAMP4 SSR4 C1orf35 MRPL57 TIMM50 WDR83
RPL36 WDR13 POLR2L SURF6 GDPGP1 RPS28 CMB9-22P13.1 OST4 ROMO1 UBL5 ATP5F1D MRPL52 E4F1 UQCRQ RPF1 ABCB8 RFX1 EIF5B CRIP1 RRP1 LRTOMT GPX4 AHI1 TPPP3 PMS2P1
PHYHD1 CDK11A RPL32P3 MED19 NUDC SPPL2B C19orf25 ATAD3A RHBDD3 GPX1 CHST12 TMEM223 SERF2 CDHR4 KRTCAP2 LRWD1 RUVBL2 STAG3L3 ZC3H12D TMEM258 DUSP23 NDUFS8 PHPT1 VPS28 MRPS5
PDCD5 S100A13 PIDD1 AIRIM POLR2I RPP21 HMOX2 PSMG3 NDUFA2 CRIP2 MRPS21 LDLRAD2 MRPL55 PSMC3 RBM34 DMWD DYNC2I2 ANAPC16 EDF1 MPLKIP UQCR10 SLC75A1 PQBP1 COX4I1 UQCR11
CA5A GARRE1 EIF3J LARP1B RP11-217O12.1 MICOS13 YIPF2 METRN COX7A2 ARFGAP2 SNRNP35 NELFE DDX56 SPRYD4 BSG POLR2J ISY1 NME3 CEP104 DPM3 STAG3L2 CLPTM1L IFT20 AURKAIP1 HMGB1P5
SYAP1 EMC3 IFT43 CSTB COPE UBA52 APRT STUB1 NDUFA13 NDUFS5 CHMP2A PSMG4 RPL38 DYNLL1 FCRL2 TANGO2 MRPS12 RPL36AL SH3BGRL3 CLPP IDH2 HM13 SNRNP27 FAM234A NFIC
CNPY3 ANKRD11 FEM1A TECR ENKD1 GNB2 ATP5MF CHLSN RBM8A FAM133B CWC25 MRPL48 DYNC2I1 FAM89B WDR54 WDR70 COX7C CEP89 H2AC20 SSNA1 ADRM1 ATP5IF1 SYTL1 SNX22 ALG3
CDC37 PSPN MORN3 NAA38 CYP20A1 GPS2 RALY RP11-449H3.3 MIEN1 NUPR1 YJU2B VPS35L WBP4 H3-3A MSRB2 SLC35E3 DPY30 THOC6 CIAO2B CENPB NHERF2 BORCS8 NDUFAF3 ARF5 PSENEN
RMND5B STK32C TRIM72 DYNLRB1 ID3 ANKS3 EIF1 SUGP1 AL928654.7 DHFR2 RCE1 UQCC3 TIMM44 MRI1 MED25 IHO1 PFDN5 NDUFB7 RP11-390M11.1 OPRD1 CIDECP1 FRMPD1 NDUFB11 ABHD14A SIL1
